prostate carcinoma in situ
Rattus norvegicus, Rat Genome Database disease ontology annotations

An in situ carcinoma that is located in the prostate.

Identifier: DOID:8634
Synonyms: carcinoma in situ of prostate; Intraepithelial Prostatic Neoplasias; Prostatic Intraepithelial Neoplasia; Prostatic Intraepithelial Neoplasm; Prostatic Intraepithelial Neoplasms
Parent terms: is a prostate carcinoma; is a in situ carcinoma
Evidence codes: IDA direct assay; IEP expression pattern; ISO sequence orthology

Genes annotated directly (51):
- Amacr (alpha-methylacyl-CoA racemase): disease progression, ISO PMID:18343427
- Ang (angiogenin): ISO PMID:19276260
- Apex1 (apurinic/apyrimidinic endodeoxyribonuclease 1): ISO PMID:11309329
- Ar (androgen receptor): ISO from CTD PMID:20601956
- Areg (amphiregulin): ISO PMID:14716741
- Atm (ATM serine/threonine kinase): ISO PMID:16997395
- Aurka (aurora kinase A): ISO PMID:15754349; ISO PMID:16707419
- Aurkb (aurora kinase B): ISO PMID:16707419
- Btg2 (BTG anti-proliferation factor 2): ISO PMID:11470758
- Carm1 (coactivator-associated arginine methyltransferase 1): ISO PMID:15221992
- Ccnd1 (cyclin D1): ISO PMID:14968434
- Ccne1 (cyclin E1): ISO PMID:14968434
- Cdh1 (cadherin 1): ISO from CTD PMID:22581815
- Cdkn1b (cyclin-dependent kinase inhibitor 1B): ISO PMID:18691549; ISO from CTD PMID:20932324
- Creb3l4 (cAMP responsive element binding protein 3-like 4): severity, ISO PMID:17270658
- Csf1r (colony stimulating factor 1 receptor): ISO PMID:12381783
- Cyp19a1 (cytochrome P450, family 19, subfamily a, polypeptide 1): ISO PMID:19700748
- Dnmt1 (DNA methyltransferase 1): ISO from CTD PMID:22581815
- Esr1 (estrogen receptor 1): IDA PMID:22025007; ISO from CTD PMID:16220300
- Esr2 (estrogen receptor 2): ISO from CTD PMID:16220300 | treatment, IDA PMID:22025007
- Fgf6 (fibroblast growth factor 6): ISO PMID:2289066
- Fgf8 (fibroblast growth factor 8): ISO PMID:12208767
- Fgfr1 (Fibroblast growth factor receptor 1): ISO PMID:18068632
- Fgfr2 (fibroblast growth factor receptor 2): ISO PMID:14695195
- Flt1 (Fms related receptor tyrosine kinase 1): ISO PMID:10893635
- Fzd4 (frizzled class receptor 4): ISO PMID:18068632
- Gstp1 (glutathione S-transferase pi 1): IEP PMID:24312188; ISO from CTD PMID:22581815
- Hdac1 (histone deacetylase 1): ISO PMID:15042618
- Igf1 (insulin-like growth factor 1): IEP PMID:19171036
- Kras (KRAS proto-oncogene, GTPase): ISO PMID:19117991
- Lef1 (lymphoid enhancer binding factor 1): ISO PMID:27067790
- Lrp1 (LDL receptor related protein 1): IEP PMID:14623925
- Map2k4 (mitogen activated protein kinase kinase 4): disease progression, ISO PMID:17577251
- Map2k6 (mitogen-activated protein kinase kinase 6): disease progression, ISO PMID:17577251
- Map2k7 (mitogen activated protein kinase kinase 7): disease progression, ISO PMID:17577251
- Mt2 (metallothionein 2): ISO from CTD PMID:16574721
- Myc (MYC proto-oncogene, bHLH transcription factor): ISO PMID:10861747
- Phb1 (prohibitin 1): ISO PMID:18384941
- Pim1 (Pim-1 proto-oncogene, serine/threonine kinase): ISO from CTD PMID:23565217
- Prss8 (serine protease 8): disease progression, ISO PMID:12518323
- Pten (phosphatase and tensin homolog): ISO PMID:18268330; ISO from CTD PMID:19081794
- Ptgs2 (prostaglandin-endoperoxide synthase 2): ISO PMID:18468781
- Rela (RELA proto-oncogene, NF-kB subunit): ISO PMID:15570007; ISO PMID:16278667
- Rxra (retinoid X receptor alpha): IEP PMID:15318950
- Slc30a4 (solute carrier family 30 member 4): ISO PMID:12955079
- Smad4 (SMAD family member 4): ISO PMID:15017584
- St14 (ST14 transmembrane serine protease matriptase): ISO PMID:18813126
- Stk11 (serine/threonine kinase 11): ISO PMID:18381428
- Timp4 (TIMP metallopeptidase inhibitor 4): ISO PMID:16940965
- Top2b (DNA topoisomerase II beta): ISO from CTD PMID:20601956
- Tp63 (tumor protein p63): ISO PMID:17189982; ISO PMID:17982114; ISO from CTD PMID:22581815
